GO term: m7G(5')pppN diphosphatase complex
Species: Saccharomyces cerevisiae S288C
Database: Gene Ontology annotations
Description: A homodimeric protein complex that catalyzes the reaction: 7-methylguanosine-5'-triphospho-5'-pholynucleotide + H20 = 7-methylguanosine-5'-phosphate + polynucleotide.
Identifier: GO:0106095
Synonyms: 7-methylguanosine-5'-triphospho-5'-polynucleotide 7-methylguanosine-5'-phosphohydrolase enzyme; DCS1 decapping scavenger complex; M(7)G(5')pppN pyrophosphatase enzyme; m7G(5')pppN diphosphatase enzyme; m7G(5')pppN pyrophosphatase enzyme
Parent terms: is a phosphatase complex
Aspect: cellular component
Evidence codes: IPI physical interaction

Genes annotated directly (1):
- DCS1 (5'-(N(7)-methyl 5'-triphosphoguanosine)-(mRNA) diphosphatase): part of, IPI PMID:22985415
